Organism: Homo sapiens
Source: Enrichr library Rummagene signatures
Set type: gene sets mined from supplementary tables of open-access papers
Resource: https://rummagene.com/

Labelled up (108):
PLEC, TGM6, SPNS3, RIN3, C1QB, GARIN4, KCNK6, KLHL29, MAP4, MXD4, PADI4, CACNG2, CLCN4, SMOX, PCDH18, LRRN2, PARVG, SCARF2, SLC35E2B, ISG15, DLX4, IGSF9, ALPL, PARVB, JAM3,
TMC7, RAPGEF3, ARAP1, FBXL12, PARD3B, XAB2, VIM, SYN2, TBX2, MTAP, LTF, ARHGAP23, EPS8L2, NID1, BRSK2, DMKN, WSCD1, GALNT18, GPR161, LRP1, PTH2, MBD2, TFDP2, PTPRCAP, NADK,
B4GALNT4, ASB10, FZR1, CSGALNACT1, LRRFIP1, ST7L, ADAMTS17, PRPF31, FCER1A, APOE, COL9A1, MTMR1, ENO3, IKZF3, SP3, KCNE4, TGFB3, ZG16, IQCE, CLN6, WWTR1, SLC35E2A, HDAC10, SLCO2B1, RPS2,
SF3B4, HNF4A, RGR, LHX9, MYO7B, ZC3H7B, PML, ATN1, CADM4, MAN1A2, CDC42EP5, NLRP3, TTC27, ACOX1, HAP1, EHMT2, CST6, TMEM131, CDH23, INO80B, ATP1B4, GPR37L1, PLEKHB1, CTTN, ARTN,
ANKRD23, RFC2, SDC3, RPS6, VWA1, FGFRL1, SIT1, CLDN19

Gene set: PMC4731966-13195 2015 167 MOESM9 ESM.xlsx-GSE28146 Up-Unnamed 1
Study: PMC4731966, GSE28146
